Transcription factor: MAFB (MAF bZIP transcription factor B) (part 2 of 2)
Species: Homo sapiens
Database: TFLink, small- and large-scale evidence

Targets, continued:
ZNF862, STXBP5, USP40, FNBP4, HIGD2A, RABGAP1, ANKRD13C-DT, TFAM, NIPAL1, BCAS3, ZDHHC20, MAP2K4, NOD2, ARRDC1, VTA1, GLMN, CCDC183, CARS2, S100A10, GNL3, FAM219A, NARF, CBX1, AHSA2P, COMMD6,
ODR4, DAGLB, MFSD2A, YPEL5, SMPD3, SMIM32, MKNK2, KCNJ16, CEMP1, DHX29, MRPL52, THOC6, TPT1, TESC, BAG3, TMEM248, HSPA4L, EIF4E, EXOSC9, SLC22A15, ATP13A3, RP9, SMYD5, PLEKHM3, FGFR1OP2,
TMEM154, ZNF234, TCTN2, TFAP2A, AFG3L2, RNF111, CCNC, ATP6V1G1, BRD4, TERF2IP, PDZD2, RNASEH2C, GLOD4, TRIM9, ATF1, LRRFIP1, SENP3, HPCAL1, HPS1, AIG1, TP53BP2, TTLL6, KLF10, HSPB2, C1orf116,
ATOX1, RHOG, SFR1, DIRAS2, MMADHC, RPS14, PKP1, RDH10, ALPK1, PHACTR2, LRRC8D, KPNA6, ULK1, HSPE1, TRIM14, SIX2, ANKS1B, NHLRC2, DRAM1, RPL5, TOM1L2, PPM1L, CENPH, GRXCR2, MARCHF2,
TRAJ57, KIF9, FOXK2, TRAJ21, LATS1, PTPN9, TMEM187, P2RX2, ABL2, MBNL2, GAPDH, EDDM13, NDUFAF7, MAP2K3, DUSP5, CCND3, CLK1, H2BC17, PPP1R37, ZNF518A, SRRD, DBR1, CTNNBIP1, ZFPL1, TBC1D8B,
BBS10, RNF14, YY1, DUOX1, CDIN1, STIP1, M6PR, NECTIN2, SMAD2, FZD8, GGA2, MRFAP1L1, DCUN1D5, SPSB2, AP2B1, VPS18, MRPS31, GEMIN6, SERPINB2, R3HDM4, MYNN, C5orf34, CHML, METTL15, IER5L,
GADD45A, KRABD2, CYCS, AGTRAP, PARP2, RAD9B, RCC2, ATP1B3, WDR12, SLC25A3, ACAD9, DCUN1D1, ACTR1B, TSHZ2, CCDC87, WDR19, SFT2D3, FHL2, SNRPF, PABPN1, SDCBP, WDR73, EYS, RPS10-NUDT3, FBXO24,
BARD1, TMEM9, URB2, SRP54, TAF4B, GOLGA5, GPHRB, HSDL2, KLHL8, STRN3, ITGB1BP1, SEPTIN11, MRPL18, CLPTM1, EIF4H, OGT, ATG13, NDST2, RPLP2, CENPL, CRYBG3, HNRNPU, RNASEH2B, CCDC25, DMAP1,
CCT6B, TOB1, DYNLT3, GBP1, EP400P1, MTCH1, RBM27, TMSB10, KLHL7, IL7R, ABT1, COX5A, UACA, COX16, MYL12B, FBRS, UBR4, ZNF440, PEPD, EEF1AKMT4-ECE2, PCIF1, MRPS14, TPRKB, LIMA1, BLTP2,
PREP, VASP, FER, NCKAP1, SPART, PDCD4, EFCAB7, PSPH, DCTN6, MFN1, MCL1, EDN1, SEPTIN9, ZNF132, TRIM59, OSBPL8, DUOXA1, LYPD6B, FAM131A, C11orf68, CPD, HSPA9, SPTAN1, SNX25, BCL6,
GPRC5B, BCL10, CYTH3, ZGRF1, METAP1, PITRM1, ARID4B, SLC25A33, WWP2, POC5, HOOK1, STAT1, BICRAL, ZHX3, IDH3B, SF3B3, FGFR3, LDLRAP1, AFF4, SPAG9, CXCL8, DENR, PEX3, DDX60L, MBD1,
RPL18A, LRCH3, TMEM79, ZNF514, YIPF5, GRHL2, CLPTM1L, PTCD2, SENP7, SMARCC1, SLC38A8, FAM216A, PCF11, NAPA, ABI1, ECE2, LIPG, ZNF426, NONO, GRAP2, PLCXD2, TRIM41, ULBP3, SLC3A2, USP11,
TRAK2, PSMA1, TOMM70, PCDHB8, ZNF33B, DRC10, PLEKHM1, IGF2R, CPO, DRC3, SLC14A2, BLNK, CCDC169, XPO1, ZMYM4, CNOT2, ENTR1, ZFYVE27, POLR2A, KIF21A, RHOB, KANSL3, ITCH, NACA, ZNF350,
CAPZA2, HNRNPA2B1, SLC44A1, SLC41A2, FOXO1, ARHGAP19, CACYBP, DRAP1, EVA1A, TXN2, NPC1L1, HAVCR2, WDR37, RPL29, DNLZ, ZNF263, ABL1, KLF6, CFLAR, JSRP1, SEPSECS, EIF4E1B, HR, MPZL2, METTL17,
SNAPC1, TMED4, RAD51AP1, BRIP1, SPP1, VOPP1, CHGB, ADNP, EEFSEC, MRPL1, MANBAL, PHLDA3, EIF3A, CAPN7, IFI16, WDR5B, AFTPH, GPATCH3, PIP5K1A, DNTTIP2, SLC35F5, CSRP2, PLEKHH3, PSMD5, IL4,
MLXIP, ZSCAN25, PARP6, RNF151, DRG1, IFIT3, DESI2, USP54, KMT5C, FBXL5, CP, CDKAL1, PTBP1, XRCC2, CFDP1, DAZAP1, UHRF2, EPSTI1, LOC730098, CRYAB, CCDC90B, SRSF2, RPL36, TOP2A, SLC25A11,
KLKB1, RNF43, STK40, ASPHD1, CCNI, BLMH, FAM174B, FOSB, NOL11, GPBP1, STAT4, KCNA5, TTC21A, SNU13, METTL26, SOCS4, SCGN, PARP9, ATP5PO, ISG20L2, CCAR2, PTGES2, GPX7, COMMD1, EIF1AY,
B4GALT4, CDC25B, EIF4EBP3, GPATCH4, BYSL, ALKBH3, ZNF484, JAGN1, SCN9A, NIFK, KHDRBS3, WDR7, TRIP13, RNH1, DMAC2L, HMGB2, AKIRIN1, EXOC2, SC5D, ARHGEF4, RBM39, RBBP6, PPIB, RABGAP1L, LNX1,
LSR, FYTTD1, TBC1D10A, RIPK4, SEC23B, GARS1, THOC1, FASTKD4, MBD2, SNRPA, SPCS3, JMJD7, TPCN2, PTPN12, RNF115, AP1G1, SLC24A1, GVQW3, ZNF598, MTMR12, FTH1, SEC13, ARL8B, MELK, CNNM4,
SPSB1, YBX1, NDUFA12, PLAG1, SEH1L, F11R, WBP1L, RIC1, USE1, EIF2S2, WDR1, ARIH1, OFD1, CYP20A1, IKZF4, KRTAP4-4, MICU3, PEX7, PLA2G4B, PURB, GPN1, CBLC, C9orf85, SLC10A3, C1orf174,
CORO7, PSMA7, CLDN25, NAE1, ITPR1, SERPINE1, LYSMD4, KDM6A, SRSF5, RBM7, LNX2, ZNF709, TRAM1L1, METTL25B, TRIM52, TUBA1B, RNF13, TMEM236, SNX9, RPL17, SENP2, IRX2-DT, ATP2B4, CCDC159, ZNF41,
BCL2L11, AKAP3, SQSTM1, CDK1, ELOVL4, HJURP, MAGEL2, ADAM17, RPL14, CFAP20DC, USP8, PROSER2, BTN3A3, NPAS3, OSTF1, CBX3, NUPR1, NIPA2, FSTL3, NANP, ANXA4, NAXE, PSMB6, ABRACL, CLSTN1,
MAU2, DDX6, PPIG, PROS1, FBXO48, KLHL36, UBE2D4, VASN, NAA35, STUM, HRK, TM4SF1, POP5, TOR1AIP2, TGFBR1, NKTR, CYGB, NPS, TECPR2, DOP1B, F5, EDC3, SEC61B, ABCG1, IQGAP1,
ANP32B, CDH24, POLR2L, DTX3L, POLR1E, FAM114A2, FABP5, EEF1D, FAM20C, CHST9, STX5, TMEM42, SOHLH2, SF1, IRF3, NRP1, RABL3, NOP53, MARS2, TDG, GTF2H1, CD24, KIF22, ZNF79, MED1,
B4GALT7, TRAPPC12, CCKAR, DNAJB4, KDM1A, RPAP1, ZNF8, ZNF326, H1-4, RNF141, NAP1L1, ATG10, PPP1R12B, WDR74, CNGA1, TUBA4A, CCN1, POLDIP3, CEBPA, SP1, GCC2, AMOTL1, LSG1, PUS7, NIT1,
LMO7, PLXNA3, ELL, RPL17-C18orf32, OS9, BCLAF1, IP6K2, RPS23, SPAG16, CLASRP, NAPG, DDX49, SLC71A1, SPATA2, PATL1, ANLN, TMEM45A, HECTD3, STYXL1, PPP4R2, NCBP3, NUDT18, MGST3, C21orf91, HIPK3,
LEPROTL1, SLC25A48, GCLC, AP4E1, ZFP36L2, CAMKMT, ATPSCKMT, CDHR3, OMD, HNRNPL, SRF, MALSU1, ASNS, RPSA, PPP2R2D, PPP1R15B, ELF1, AP3M1, NDUFAF1, ST7, SNAPC5, PDCD10, ASXL1, LIPH, ZNF501,
IRS2, PTPRH, FOXP2, ADPGK, CDK5, RAB23, ZCCHC8, NUP42, ALG10B, ARFGAP3, IWS1, ZNF703, RPL3, ATRNL1, VPS25, PPIF, CLDN16, WDR24, CEMIP2, PRRC1, KDSR, TIMM9, EDN2, PPP1R12A, CHRAC1,
TEX22, PTP4A1, TRIB1, MORF4L2, APTX, GZF1, CAPN14, ADD3, HEBP2, ZBTB32, HNRNPD, KCNK1, NAB1, NPAT, MRPL49, PLCL2, UBE2N, KANK1, SAP18, CLCN3, RPL11, SARAF, ZCCHC7, SIAH2, ARFGEF2,
ZKSCAN2, MAFF, RAB1B, PHF20L1, PNPLA4, SAXO1, LCA5, CTDP1, TRMT10C, UPF2, RNF149, F3, BNIP3, GCLM, SDCBP2, TXNL4B, YPEL2, MAP7D1, LAMA5, ISCA2, ASPM, TANC1, FCHO2, TEX10, SYTL1,
PTK2, ADAM29, TMEM80, TMEM183A, PPME1, CMPK2, KRT19, FBXO34, CCDC24, GINS4, UTP6, ID1, UMPS, BCAR3, AMER1, PHF20, FOXN2, CISD1, ASH1L, SKI, THADA, RBM15B, CRYZL1, SPAST, SUPT16H,
THEM4, UBE2S, FASTKD1, TSPAN5, IGFBP3, RAET1G, POLK, FAM149B1, SPRED1, RNF215, STMND1, ILF2, RANBP2, CBR1, MAEA, NRAS, FAM135A, ECH1, NFRKB, RBM25, ERF, ZC3H7A, COL28A1, TRMT44, ZC3H6,
NCAPH2, PPP1R8, RBBP8, LAMA3, TCEA2, ANXA1, RNASEH1, CSTF3, ZXDB, C9orf72, IGFALS, ACTB, AGO2, COQ10B, TRAPPC10, SFN, ERVK3-1, C2orf76, TMBIM1, PSMD8, MRM3, RPS13, DIMT1, HERC4, GSTCD,
AK3, VRK2, DEPDC4, DUSP1, RER1, BCS1L, GABARAPL2, CTSV, NPL, TMEM138, ZNF347, PPP2R3A, NCOA7, LAMC1, TXNL1, MAP3K7CL, KCNK16, HECTD2, NSA2, EED, PKD2, SLC39A11, HSPA4, PDAP1, KCTD16,
ADGRF3, PTGER4, MYT1L, CWF19L1, DDAH2, CYB561A3, GALE, NEIL1, TMED5, NCOA3, PDE4C, ARIH2, ENTPD7, SEC16B, APC, ZNF26, VPS4B, PPP1R12C, MRPL9, TTR, ZFP62, PHLDA2, ARMH4, OMA1, BAZ2B,
DUSP16, SLC45A4, PLSCR3, UBE2L5, MED26, ATP6V1D, AP2A1, LEKR1, MED31, SOX7, ZNF140, EFNB2, MICU2, COX4I1, CACNA1S, SENP6, UBE2G1, RRAS2, RAB21, ACTMAP, SEC62, FRY, IQCH, ANAPC5, SLFN5,
FAF2, PNCK, BCL11B, SEM1, H2BC13, MAG, XBP1, PARK7, LYPD3, NGDN, IFNAR1, PCM1, CALM1, PRNT, EGLN3, SIT1, SESN3, H2BC26, CAMTA1, UGT1A6, IFT74, ZNF248, VWA5B1, PMIS2, DDX47,
KITLG, FAM227B, SF3B5, ACACB, RPS9, RNF225, ZMYM1, EPGN, PDCL, RABEP1, STK17A, ADAMTS6, CCNE2, MAF, CMTR1, PRMT5, KLC1, MED9, USP14, SELENOH, TYW1, SERBP1, EXT1, GOPC, UBE2W,
NVL, TLR10, UMAD1, CSDE1, NDUFB8, FLRT3, SCRT1, RAI1, ZNRF1, LSM8, SLC22A23, PPP1R2, FPGS, SHPRH, APOBEC4, LRP2BP, FKBP3, NFYA, TNFRSF21, SDE2, USP1, ZNF48, RPS8, TMEM18, ABHD12,
SESN1, TALDO1, ZAR1L, NME2, FOXO3, EGLN2, NEK1, ROMO1, YME1L1, ACBD5, TCP1, METTL2B, TK1, ALG3, TRAF3IP2, CDC37, IL12RB2, TARS1, PPP2R3B, MYO9A, OR51D1, TAF4, HAAO, DIS3, ASAH1,
NPC2, ELAC1, POLR2C, NOP56, KLF5, SQOR, KCTD20, CETP, RAD23A, MMP24OS, PCDH9, NUP133, MINDY2, SREK1, GOSR1, SCAF1, LSM14B, PRMT9, EHD1, DAB1, ZNF256, TUBB3, LARP4B, C12orf57, PCBP2,
CXXC4, SOX15, RPS11, WWOX, NAGK, PATL2, BOLA1, MEIS1, EPPK1, CDH1, H2BC14, HMBOX1, ZNF750, ABCF3, ALDOA, VSNL1, UBQLN2, MKRN2, RNF7, ANAPC7, MDM2, FHIP1B, FAM53C, LCMT1, DPY30,
PDE7B, ENGASE, NR4A2, MYDGF, ITPR2, GPR63, CSF1, CCL27, RPS12, RPS19, EHHADH, SRPK2, TTC9, SLC35D3, COBLL1, WIPF2, ALYREF, SAE1, GOLT1B, HNRNPH1, BZW2, STAG2, FKBP8, AKAP17A, AMACR,
C4orf51, BPHL, RUFY3, NSL1, TRPM7, DDX42, ZDHHC21, ZFAND5, SEPTIN10, BPGM, EEF2, LRRTM3, SEC61G, CFAP126, SSH2, CALD1, ZNF283, DCAF8, SEC63, FSBP, OLA1, KLHL3, MBOAT2, STX10, MIS12,
EIF5, TESK1, STX19, CHD8, ZNF18, TRIM35, SLC25A5, PPP1R14C, ZNF227, LRRC41, RASA2, IL18, PCLO, TXNIP, MAST4, LRRC8B, CMIP, PIK3R1, SMARCD3, AKT2, LEPROT, MAPK6, LAPTM4A, REXO4, GAST,
CPB1, NSMF, PRKAR1A, CRTAP, ZNF653, SUPV3L1, HCFC1, RHBDD2, DHFR, CRIM1, RABGEF1, PDCD6, SLC12A2, DSC3, EEF1AKMT1, DYRK3, MGAT1, DUSP3, SLC50A1, INSIG1, TNFSF13, HNRNPK, RPL6, COMMD9, NFIB,
RAP1GDS1, PALS1, CFAP276, RMC1, BATF3, TMEM175, ACSL3, SLC4A1AP, TMEM41B, ACTA2, LRRC61, DUSP22, TP53INP2, C2orf69, FBXO42, CYB5R4, PBDC1, ATR, SAC3D1, LAMTOR1, IFTAP, SPA17, ZNF584, MACC1, IL5,
ELOVL7, TSPYL4, RIMOC1, HDAC10, MIX23, SLC25A40, MPDU1, AGTPBP1, PSIP1, BCL9, ZNF133, LYRM7, ARID4A, POLH, PDCD6IP, AREG, SMPD1, QRSL1, HGSNAT, SMARCAD1, F10, APOL2, ATXN2L, SMURF1, CRBN,
H2BC11, UBE2F, AZI2, ALDH3B2, MAGEH1, LRP1B, DGKH, ZNF649, QRICH1, MRPS7, DIABLO, KPNA4, TAF5L, SYT7, CYTH2, SPRY1, ZNF354B, CXCR6, FITM2, NEO1, RNF168, NWD1, SCOC, AKR1A1, IRS1,
TNFRSF12A, ALX3, ZNF783, TSN, TMEM179B, ANKMY2, PCDHB5, SETD1B, TOR3A, PDZD8, ALAS1, TMEM38B, SLPI, IRGQ, CPSF3, F8, MCMBP, ANTKMT, GAN, TOP1MT, EIF5B, RPL30, LPIN3, RPL15, COA6,
MARCKS, SERINC3, CCDC15, THOP1, PIP4K2C, TMEM243, ITGA10, STK38, EEF2K, PHIP, YWHAH, FBXO30, RAB5B, PPP1R3C, CDIP1, OTULINL, TRNP1, PRDM15, LAMB1, VLDLR, FAM8A1, PHLDA1, REEP1, SEC23IP, PCDH17,
PSMA2, LZTFL1, DARS2, ZC3H12C, MAT1A, ZNF701, EHD4, COX14, KAT8, HIGD1A, ZFC3H1, CEBPE, ERMAP, BLM, ARL6IP1, CLDND1, HIF1A, NT5DC1, IFT46, PEF1, TUBE1, MYBPHL, LRR1, TRIM46, FAM43A,
ZNF574, CRIPT, H2BC3, PSAT1, SSTR5, WDR87, GAD1, SCFD1, PTGR1, PRSS22, GTF3C6, SDF2, STK35, GREB1, LAP3, MASTL, SIK2, POMGNT1, SMU1, MICALL1, ETAA1, REV1, RUBCN, PPTC7, MMP26,
SLC9B1, TSPAN10, FAM124A, PMM1, GOLM2, SNRNP70, ALDH1A2, INAFM1, DLL1, RPS18, CSTA, LYST, H2AC11, CCDC106, CHCHD5, AP3B1, LMNA, SELENOK, LDHA, ZNF606, AMOT, SPPL2A, SDHC, HELZ, VPS37B,
IFRD2, ETS1, GNA13, DFFB, METTL8, ADPRS, PNPT1, ZNF143, ZNHIT2, DET1, RPP21, NCAPH, SFTPA1, RNF217, PIK3R4, DLX2, RRAS, LAX1, RPS27A, IVNS1ABP, LEPR, ZNF331, MLLT3, GADD45B, TMCO2,
ZDHHC23, NYX, MCOLN3, ZC2HC1C, DSE, WEE1, OSMR, CASP9, ZFAT, RPL27A, P3H2, FEM1A, H2AC21, KATNB1, ALKBH2, PMPCB, COG8, FAM234A, BLOC1S6, BIRC6, ADGRL2, LRRTM2, RARA, ATMIN, MBD6,
DLX6, CAB39, ZNF274, ZNF792, ZBTB8A, PTPN6, EGR1, CNKSR3, RHOQ, SLC25A27, KANSL1L, EMC3, NCOA5, MAP2K5, TEX30, DECR1, MORF4L1, MKLN1, MYCBP2, RELL2, SCML4, FASN, KAT7, WLS, ZFYVE16,
C22orf39, HSPA14, FTSJ3, IARS1, TRIM13, ACKR2, POFUT1, MINK1, SUN1, SPRYD4, TBC1D12, TBC1D22A, HTATSF1, LRRD1, KIF18B, AKIRIN2, CXCL14, DORIP1, CCNT2, PTMA, FBXW7, KIF2A, ZMPSTE24, ANKRD39, MIDN,
RPL23A, CCT2, CEP162, ZNF839, TNKS2, GLO1, MRPL47, IGSF9, NHSL1, DENND1B, PDGFRL, RNF220, TTC14, ATP13A4, FECH, RAB3GAP1, AARS1, JKAMP, DDX5, SND1, HOPX, RBBP5, RPL31, ANXA2, FLCN,
ZNF197, IL20RB, RAB11A, NOTCH1, DNPH1, SLC25A32, LRTM1, ACY3, MSS51, RXYLT1, KIF11, RPA2, PLEKHO1, TRAV17, TOP6BL, PLEKHG4, CDKL3, SPTBN1, ATP2B1, FEM1B, ZNF397, MTFP1, TSEN34, TMPPE, CCDC8,
MARS1, SDC1, TBL3, EIF4G3, HSPB2-C11orf52, IER2, RNFT1, FRMD4B, PAFAH1B1, C10orf143, UBOX5, BTRC, FANCC, SMC5, RC3H1, P4HTM, IMPA2, PPFIA1, SSBP3, PIM1, CCT6A, FOSL1, GNAI2, CCNG1, MTR,
REM2, SKIL, EPHA4, HSPA5, ZMAT4, SAV1, ECD, MFHAS1, LLPH, GPR27, ST8SIA5, APLN, APCDD1, DNAJC25-GNG10, NPRL3, TTC5, PPOX, NSMCE2, EXTL2, FDXR, ART4, NOP58, NUDT13, RASSF8, ARHGEF28,
MISFA, KDM5A, ZBTB33, PDLIM5, TOPBP1, PAK6, IBA57, ARAP2, MAN1B1, ARPC3, ZNF581, PUM1, UNC5C, HDIP1, ZFAND3, TRAPPC2B, TBL1X, NIF3L1, GPATCH2L, KLHL26, RPGRIP1L, PCNP, TMEM182, REL, SYNGR4,
UBAP1, CASP6, PHF14, JUND, TMEM8B, ORAI1, BAK1, DNAJA3, PSMC5, TCN2, RPS3A, UBQLN1, ERH, GRWD1, AMD1, SRCAP, FAM76A, SMCHD1, SUB1, HBEGF, SERP1, KMT2E, ING3, TNRC6C, HSP90B1,
ANKRD37, ALCAM, USP43, PAFAH2, MTRFR, EIPR1, PPHLN1, ARB2A, PUM2, PRRG2, HSPA1B, ORAI2, NUCB2, MTHFSD, PRADC1, CD82, DCLRE1B, RSPH3, HES6, CLTB, CACNA2D1, GTF2B, TRIM38, RAB3A, CHD4,
NUDT4, HESX1, BFSP1, ACVR2A, MEPCE, MYO19, KIF13B, SBF2, TGFA, NLK, NECTIN4, HSPBP1, TOMM5, RBMX2, RPL10, ECT2, SLC7A7, FAM135B, SLC35E1, RNPS1, RPS24, CA11, SFPQ, TAX1BP3, CD36,
C1D, METAP1D, CIP2A, ABTB2, RASD1, TCTN3, NECTIN1, CCDC124, SLC35E4, GLCE, RPL36A, YBX3, CPA4, TNFAIP3, OASL, DNAJC9, SLC30A7, TTC23, LINC02694, MTMR4, MIEN1, MCM2, FLNA, FMC1, TREML4,
AAR2, IFFO2, SH2D5, RPS15, ELOVL3, TMEM212, CARM1, CIB4, DUS4L, HOMER1, MITF, HMGN5, PEDS1-UBE2V1, MEAF6, CITED4, GATAD2B, GEMIN4, CNPPD1, QTMAN, KRCC1, TMEM43, SERTAD1, DCDC2, NUTM1, CHURC1-FNTB,
ARL1, APOBEC2, POP4, H1-1, MOSPD3, SARS1, SSR2, MOSPD1, SEC24C, SCUBE2, CNOT1, THAP12, PA2G4, GH2, SEPTIN8, RPS5, ITGA3, LRPAP1, ANKRD13C, BSG, ABCB8, TSC1, AMIGO3, PSMA3, ABLIM1,
SLC16A1, BBIP1, CUL7, ICE2, SPIN1, ARHGAP26, METTL3, MAP2, GPATCH8, SPIN2B, SCIN, H2AJ, PSMD1, FZR1, EMC2, IQCB1, LETM2, COX18, NCOR2, S100A8, BPNT2, SRP68, MPZL3, ZNF217, PPP1R7,
HACL2, ZBTB5, EPM2A, PRDX1, SLC26A2, FANCM, ATP6V0E2, RCAN1, DSN1, ZFYVE1, TMEM87A, ZFP36L1, PDXK, MAFG, ATG7, TNPO1, LRIG2, APOLD1, WDR18, ZNF461, CBX5, OTOR, GPS2, TRAV16, FAM220A,
CTTNBP2NL, CRLS1, OGDH, ZFTRAF1, ZNF563, YWHAQ, AP3S1, DNAJB9, HECTD1, DKFZp434P228, TUBA1C, LMCD1, LOC402624, COX7B, TMEM198, RHOT1, UBE2A, SLC71A2, H2AC20, MAFB, TFE3, CUL5, KRT6A, MRPS18C, TARDBP,
HYAL2, ZNF571, ZNF506, C19orf12, EFNB1, IRX4, UBA1, HSP90AB1, TMEM106B, PAK1, INO80, EML3, GYS1, HROB, COQ9, SH3BP4, HMGCS1, C3orf62, TYSND1, MYO1E, GNPDA1, CCDC6, ID3, DAPP1, CNIH4,
GRB7, SYDE2, NR2F6, FAM107A, SRP72, RPL7, AOPEP, SCLT1, DUS2, SETD4, DERPC, RANGAP1, ACTN1, DEDD2, CASP8, SAT1, MAP1LC3B, GPATCH2, EAPP, PTPRK, FAM47E, NUP155, LAMB3, ARRDC2, PTPN11,
PDSS1, NEBL, KRT5, C8orf58, PDZD7, PGBD4, UBE2B, LTN1, CDKN2B, ADO, CHKB-CPT1B, SPATA6, SPTLC1, RPAP2, MFAP1, IQCC, TMPRSS11F, TWF1, DSTYK, RSPH1, INTS13, EIF4G2, TPI1, UBAP2L, RINL,
HYCC2, LMBR1, LIPC, ITM2B, ZNF721, SULT2B1, MKKS, FRMD6, KMT5B, UPP2, POC1A, CDKN1A, NOD1, SMIM14, GAB1, FAM221B, WASHC5, TRA2B, ADAT2, IGSF23, HIKESHI, PRDM11, MSMO1, TSPYL2, CSNK1G3,
PRKN, H1-10, DEMA1, C8B, SCRN3, PRCC, DDX17, DNAJB1, HNRNPUL2-BSCL2, ENKD1, FAM229B, ZBTB37, DPH3, NR3C2, POMP, PSME4, H3C1, TBCK, TOR1AIP1, ANKRD40, TRAJ22, YIPF1, NYAP2, ETV3, RAB27B,
GPR34, AVPI1, LRRC57, POLR3A, UQCC5, DTWD1, HAPSTR1, PLRG1, CRY2, THAP7, PWP1, CRAMP1, FGF7, FAT1, PCLAF, PRPF18, ARID5B, LBR, ANXA11, AGA, TRMT6, BLZF1, SCN7A, GTPBP1, PSMD7,
KNTC1, NBAS, NRBF2, BTK, PGAP2, DHFR2, NUMBL, LAMC2, DHPS, SPOCK1, ID2, BCDIN3D, CLEC14A, GANAB, NR1H2, RNF39, L2HGDH, GTPBP3, INTS6L, STX12, SNX6, PKM, RNF212B, H1-2, POLG,
PM20D1, RERE, GTPBP4, C9orf78, TIPARP, SLC35G4, TFRC, SLC2A3, AMPD3, UBXN6, NCBP2AS2, ZNF7, ACTG1, SPNS1, GRAMD2B, INF2, TES, CALM3, BACE1, SLC31A2, LMO4, HLA-A, SRRT, ELP3, PACRGL,
ALDH6A1, TAGLN2, ESF1, MSANTD3, KIF20A, SF3B1, KIF1C, MGAT2, UBXN7, UBE2L6, EPG5, RPS17, OSTC, RPL26, COL5A2, MRPL10, NMNAT3, CWC27, KAAG1, KLF4, SPG7, EEF1B2, NOL7, TM7SF2, UBA52,
PDGFB, UBP1, ZKSCAN1, MLF1, B4GALT6, UGCG, TIGD5, LARP1B, NABP1, ALG2, NUSAP1, RIPK1, TAF12, CABYR, RAB11B, SLC39A14, TADA1, USPL1, RNF34, GADD45G, RPL10A, MICALL2, CAMK2N1, NFKBIA, ZDHHC24,
EMC4, BICDL1, TOMM22, FLAD1, MAP3K6, ACO2, MOB2, DRG2, KCNE2, CRAT, REPIN1, CSRNP1, CSE1L, ERC1, CD248, P2RY1, RPS6KB2, RPL18, MAL2, INVS, ERGIC3, TBC1D30, UTP4, ARPIN, PMPCA,
ELK4, MR1, SBNO1, GLRX5, BLVRA, CFAP107, MRPL32, SALL4, NDUFS5, NPM1, TMEM68, ADGRF4, TCIM, TTC24, SGMS1, GNAS, KCND1, ARL5B, NDRG1, UBE4A, TPCN1, AHNAK, MED11, EHF, SLC26A1,
RSPRY1, HELZ2, ZNF510, RCAN3, SGSM2, TUBGCP2, RRM1, TMEM218, ITPRIP, NKAPD1, AQR, C19orf48P, MAGOHB, IL40, DBI, NPTX2, HRAS, H1-5, BRCC3, EIF5A, NMT1, UNC13B, CHTOP, BCL2L13, ISL1,
ZC3H4, EEIG1, NKIRAS1, POLDIP2, UBALD1, PCNA, SLC75A1, SPRYD3, HUWE1, PPP1R10, FRRS1L, CUL2, SZRD1, RICTOR, KCTD7, KATNAL2, RPS6KB1, FRMD8, SKP1, RAD17, COG4, PPARGC1A, CHMP2A, ZBED11, EXOG,
CEP295, YTHDC1, UBLCP1, KIFC3, VPS37A, SAMD9, GOLGA4, CELSR3, RBX1, STBD1, ATF7-NPFF, RPS26, IFT20, FRS3, CD59, CHM, LIN54, DNAJB6, GSE1, ZNF710, OPN3, EMSY, LASP1, TNR, CFAP95,
LTAP1, SLTM, AHR, C4orf36, KRT14, TSGA10, CAMSAP2, BPIFC, PLA1A, SBSN, SCAF4, RBM3, POR, PCK2, ACTR3B, RAPGEF2, SERPINB5, UGDH, SYNGR2, SHPK, NOLC1, PPP4R3B, SCYL1, BMS1, SOD2,
ASPH, STYX, CTSB, MRPL2, BET1, SYAP1, CCBE1, AXIN2, PPP2R2A, GARIN2, RCE1, H2AX, HSF2BP, CENPB, EMC6, NSD2, ELMOD3, RPL41, SIX3, TEDC1, CREBBP, DUSP4, MANEA, FNBP1, NASP,
SIPA1L1, MYO1D, SNRPB2, CALB2, RAB9A, MPP7, DYNC1LI1, NEK7, SGMS2, IRF9, H2BC18, UBALD2, EZR, ATP5MC1, TRPV3, SNX8, CLHC1, CCDC83, RASAL2, XRN2, TMEM127, MYSM1, PSMG4, GRHPR, S100A2,
PPCDC, PJA2, FIMP1, MEX3B, NFX1, USP28, XDH, MST1R, ZNF44, FANCD2, DNASE2, ARHGEF10L, NRG3, SUMF1, RHOBTB1, SSTR1, DIPK2A, RPLP0, ATXN7L2, TRAJ56, CDC37L1, CNRIP1, CHCHD7, JMJD1C, S100A16,
GJB3, SUPT7L, ZNF655, BECN1, UBE2Q1, NDE1, CRADD, PRMT1, POLN, KDELR2, EPHX1, SLMAP, FDPS, SF3A1, PPIP5K2, SMARCA2, MON1B, AGBL4, HCCS, GPD1, ZNF793, KANSL2, ANKRD34A, NAT10, STX4,
NR1D1, CNOT12, KLF3, REPS1, LRP4, COG3, RPL37, MTA2, TUBA1A, PRUNE1, SEC22B, MICOS10-NBL1, RPL24, SLC17A1, SBDS, CLDN1, NOCT, PPAN, USO1, ZNF613, HMGA1, LARS2, CHUK, PLEKHG1, TSG101,
CLASP1, ZNF277, CLCN5, CEP15, RAB2A, PIP4K2B, NEURL4, RPL27, TEX55, LSM6, VPS29, LXN, PICALM, KATNIP, DCAF11, CC2D1B, SP100, MAPK3, DMKN, USP16, BIRC3, SH3RF2, WDR45B, BCO2, AIFM2,
PANX1, SHLD2, DNAJC13, SAP30BP, OAS2, GLIPR1L2, KLHL18, MRPS6, MICU1, HNRNPAB, ZNF800, GAD2, YWHAG, NPEPPS, TEAD1, ZFP36, SENP5, USP7, SPHK2, EEA1, TM9SF3, SLC1A5, SKAP2, SIK3, RELT,
INKA2, ZNF91, MAPK1IP1L, DENND2A, C1orf21, RNF145, HSPA1A, FANCE, CDC27, MARCHF5, RHOA, SNAI3, NLRP1, TMEM116, DHRS12, RRP1B, RPLP1, HERPUD1, INKA1, IL6ST, YARS2, PPP2R3C, MPZL1, SH3BGRL, DCLRE1A,
OPA1, KLK8, CFAP61, EIF4B, USP3, PPP1R15A, YKT6, CAMLG, LACTB2, CDCA5, POLB, NPTN, MET, DNAJC2, NFYC, GPAM, TBP, CREBZF, NET1, NAA80, HP1BP3, GSKIP, GPR39, ATP6V1B2, USP20,
STT3B, SMIM13, TRAF6, KRAS, ABHD3, HNRNPC, CCDC66, EEF1AKMT4, MMRN2, HMGN4, TIAM1, RTN4IP1, KLHL41, PPP1R36, AP3S2, CUL3, DAO, KCNG1, PPP2CB, CHCHD1, PEX6, TRIM66, SLC25A25, RBFOX2, C15orf61,
SLC25A51, TERF1, C12orf43, DEDD, BORCS5, PPP4R3A, TNFSF9, ADRB1, MT1E, EIF4A2, GALNT3, GDI2, SREK1IP1, ERV3-1, TCEANC2, ZCCHC2, SUSD6, IFI27L1, TTC39C, FOXK1, TBC1D23, ARGLU1, HEXIM1, STARD7, TJP1,
ZNF487, RFWD3, MYH9, SYNE4, RAD9A, ANKRD10, BZW1, SIRT7, NBL1, METRN, MAP10, ILRUN, GNPNAT1, ELP5, LAMTOR3, IFI35, GALR2, RESF1, TRAPPC4, TMEM128, DYNLRB1, GOT2, SLC9A1, IRF7, CATIP,
DDI2, MRPL14, BRF2, SPRTN, HERC1, JMY, ARID1B, KIAA1586, CHCHD2, SP2, DOHH, DHX15, RBFA, TTLL4, RIMBP2, NCKAP5L, TRMT5, MPHOSPH10, APPL1, DCAF17, CDC50A, DIP2C-AS1, PIH1D1, ATL2, WIPI2,
BRD2, P3H3, FLRT2, PNP, CADPS, PRRC2C, RBM41, CIPC, TIRAP, SH3BGRL3, TASOR2, SLC25A39, RNF11, CANX, PROKR1, CAV1, SACK1B, GLRA3, TMF1, TSPEAR, P2RY12, MCRIP1, NANS, ABCA6, FOLR3,
C12orf60, KLHDC2, TMEM63B, ABHD16A, RPL22L1, POU3F1, BATF2, PEX13, SNRPE, ZSWIM4, CRPPA, MEF2D, CLN6, SERINC2, TMEM267, AIMP1, RAP1B, DYRK1B, ZNF532, TPD52L2, TSC22D1, MOCS3, KRT6C, GLT8D1, TPM3,
SZT2, ZZZ3, ATF3, MBP, SPATA24, SEPTIN7, CDK16, LRIF1, ATP1A1, PRIMPOL, MED29, CFAP418, ST7L, ZNF589, EIF2AK3, RPP25L, NQO2, TMEM186, KIAA1671, SURF6, ADI1, PTGS2, SCP2, CMYA5, RPL9,
EPM2AIP1, XPC, GGT7, SEC16A, SF3B4, GPR21, TMEM54, CCDC149, USP45, LUC7L3, NOC4L, SLC38A1, DNAJC27, NF2, DENND10, COX5B, CLINT1, RAPH1, ANAPC15, BAIAP2, C21orf58, NCAM1, CD55, CTNS, COL16A1,
RBMX, C1orf74, PDE6C, ERI2, POLR3GL, JARID2, MTX3, LRATD2, AQP3, FAM193A, SUCNR1, UBC, NOL10, DCTN4, HAO1, UBL3, TMEM65, CAST, COPB1, SRA1, CPEB4, ACAD10, KDM5C, CENPQ, FERRY3,
KRT6B, ETV5, CFL2, NAMPT, CIMAP3, RPS15A, CCDC174, CYP51A1, GTF2A1, MRPS21, RAB34, PLA2G4F, KATNBL1, S100A11, ZNF362, WARS2, BAZ1A, RAB7A, ARMH3, SRPK1, RCOR3, RABGGTB, FSCN1, GPBP1L1, KIN,
FYRD1, C6orf132, SLC7A8, F11, ERRFI1, ZWILCH, APBB2, DCAF16, PPM1A, SURF2, FAM81A, HERC3, YTHDF2, TIMP1, ARL14, BTAF1, C4orf33, HERPUD2, DNAJB11, CPAP, ETNK1, MRPL30, RNF38, PITHD1, CAV2,
CDKN2A, LTV1, PIAS3, P4HB, PCNX4, DTNA, NAA60, BSDC1, NUAK2, OAS3, SNX1, ALG8, MAPRE1, MTTP, GPR137, KIF18A, PLEKHN1, NBEAL1, MORC2, PLGRKT, RAB11FIP1, NUCLEOLIN, ANKRD34C, LRP6, GOLGA1,
ARPC1A, MLN, ZNF678, UBE2H, KDM8, GCAT, UBAP2, DUSP11
